Organism: Dictyostelium discoideum
Source: Gene Ontology annotations (part 2 of 2)
Aspect: molecular function
Further genes annotated only to more specific terms: 583
Evidence codes: IPI physical interaction

Genes annotated directly, continued:
- elmoE: enables, IPI with docC PMID:22264729; IPI with zizA PMID:22264729
- empC: enables, IPI with ndrA PMID:21134080
- epnA: enables, IPI with fttB PMID:32818671
- erkB: enables, IPI with gpaD PMID:19765570; IPI with adcC PMID:25143405; IPI with regA PMID:31730032
- exoc4: enables, IPI with exoc6, lvsA PMID:22323285
- exoc6: enables, IPI with phgA PMID:22323285; IPI with exoc4, lvsA PMID:22323285; IPI with hd PMID:22323285
- exoc7: enables, IPI with hd PMID:22323285
- fbxA: enables, IPI with fpaA PMID:21247092
- fimA (actin binding protein): enables, IPI with UniProtKB:Q557E4 PMID:25341530; IPI with corA PMID:32098122
- forA: enables, IPI with zizB PMID:22366457; IPI with racE PMID:30808751
- forB: enables, IPI with racB PMID:36897976
- forE: enables, IPI with racE PMID:30808751
- forG (actin binding protein): enables, IPI with rasG PMID:27821733; IPI with rasB PMID:27821733
- forH: enables, IPI with rac1A PMID:15908944; IPI with vasP PMID:16675552; IPI with racE PMID:30808751
- fpaA: enables, IPI with fbxA PMID:21247092; IPI with UniProtKB:Q8VD40 PMID:24506136
- fpaB-1: enables, IPI with fimA PMID:25341530
- fpaB-2: enables, IPI with fimA PMID:25341530
- fray1: enables, IPI with fttB PMID:32818671
- fttB (hypothetical protein): enables, IPI with arkA PMID:14597204; IPI with piaA PMID:16079174; IPI with DDB_G0287823 PMID:20457612; IPI with epnA PMID:32818671; 8 more
- gacW: enables, IPI with acpB PMID:35583107; IPI with rac1A PMID:35583107; IPI with racE PMID:35583107
- gapA: enables, IPI with ctxB PMID:20375144; IPI with abpC PMID:21085675; IPI with rac1A PMID:21085675; IPI with racA PMID:21085675; 6 more
- gefA (Ras guanine nucleotide exchange factor): enables, IPI with UniProtKB:Q54XY4 PMID:20493808; IPI with gefH PMID:20493808
- gefH: enables, IPI with gefA PMID:20493808
- gefM: enables, IPI with fttB PMID:32818671
- gefQ: enables, IPI with rasB PMID:18504297; IPI with mhkA PMID:18504297; IPI with fttB PMID:32818671
- glnA3: enables, IPI with DDB_G0279285 PMID:34631722
- gpaB: enables, IPI with gpbA PMID:15563608; IPI with DDB_G0292036 PMID:23576747; IPI with DDB_G0281891 PMID:24349132; IPI with gpbB PMID:24930026; 2 more
- gpaD (G-protein subunit alpha 4): enables, IPI with erkB PMID:19765570; IPI with DDB_G0292036 PMID:23576747; IPI with gpbB PMID:24930026; IPI with DDB_G0271086 PMID:27044073
- gpaE: enables, IPI with DDB_G0271086 PMID:27044073
- gpaH: enables, IPI with gpbB PMID:24930026
- gpaI: enables, IPI with DDB_G0281891 PMID:24349132; IPI with DDB_G0271086 PMID:27044073
- gpbA: enables, IPI with gpaB PMID:15563608; IPI with elmoE PMID:22264729; IPI with gpbB PMID:24930026; IPI with DDB_G0271086 PMID:27044073
- gpbB: enables, IPI with gpaB PMID:24930026; IPI with gpaD PMID:24930026; IPI with gpaH PMID:24930026; IPI with gpbA PMID:24930026; 1 more
- gpgA: enables, IPI with gpbB PMID:24930026
- gpmA (phosphoglycerate mutase): enables, IPI with ino1 PMID:26951199
- grlH: enables, IPI with aprA PMID:29440579
- gxcA: enables, IPI with rapA PMID:22644079
- gxcC: enables, IPI with rapA PMID:23363311; IPI with racE PMID:23363311; IPI with racL PMID:23363311; IPI with racI PMID:23363311; 2 more
- gxcDD: enables, IPI with racA PMID:17584488
- gxcM: enables, IPI with racC PMID:37010470; IPI with DDB_G0271812 PMID:37010470
- gxcT: enables, IPI with racF1 PMID:24248334; IPI with rac1C PMID:24248334; IPI with racC PMID:24248334; IPI with racE PMID:24248334
- gxcU: enables, IPI with Dd5P4 PMID:31216233
- hbx5-1: enables, IPI with mybG PMID:38325371
- hbx5-2: enables, IPI with mybG PMID:38325371
- hd: enables, IPI with exoc6 PMID:22323285; IPI with exoc7 PMID:22323285
- hspB: enables, IPI with piaA PMID:16079174
- hspc300: enables, IPI with scrA PMID:17314411; IPI with abiA PMID:21701600
- hspD: enables, IPI with piaA PMID:16079174
- icpA: enables, IPI with aurK PMID:16339076; IPI with aurK (occurs in chromosome, centromeric region) PMID:18326585
- ino1: enables, IPI with DDB_G0288441 PMID:26951199; IPI with gpmA PMID:26951199
- ku70: enables, IPI with ku80 PMID:21807880
- ku80: enables, IPI with ku70 PMID:21807880
- limF: enables, IPI with rab21 PMID:15962002; IPI with ChLim PMID:15962002
- lis1: enables, IPI with mtaA PMID:15800059
- lst8: enables, IPI with piaA PMID:16079174
- lvsA: enables, IPI with exoc6, exoc4 PMID:22323285
- mekA: enables, IPI with sumo (part of cellular response to cAMP) PMID:12062087
- mhcA: enables, IPI with mhkA PMID:11106661; IPI with mhkB PMID:11106661; IPI with gefQ PMID:18504297; IPI with UniProtKB:P68135 PMID:18725645; 8 more
- mhkA: enables, IPI with rasB PMID:18504297; IPI with gefQ PMID:18504297
- midA (DUF185 family protein): enables, IPI with UniProtKB:Q23883 PMID:20406883
- mmsdh: enables, IPI with mhcA PMID:30559246; IPI with ctxA PMID:30559246
- mobA: enables, IPI with ndrA PMID:21134080
- mobB: enables, IPI with ndrA PMID:21134080
- mtaA: enables, IPI with eb1 PMID:12134070; IPI with dynD PMID:15186508; IPI with lis1 PMID:15800059
- mybB: enables, IPI with sir2D PMID:31016257
- mybG: enables, IPI with UniProtKB:Q557C9 PMID:38325371
- myoA (class I myosin): enables, IPI with calA PMID:21671662
- myoB: enables, IPI with carmil PMID:11425877; IPI with mlcB PMID:16415352; IPI with talA PMID:41353402
- myoC (class I myosin): enables, IPI with carmil PMID:11425877; IPI with DDB_G0289563 PMID:21671662
- myoE: enables, IPI with calA PMID:21671662
- myoI: enables, IPI with talA PMID:15826949; IPI with myoI PMID:17189480; IPI with talA PMID:17671169; IPI with calB PMID:40043952; 1 more
- myoK: enables, IPI with UniProtKB:Q557J6 PMID:20200225; IPI with corA PMID:32098122; IPI with talA PMID:41353402
- nad7: enables, IPI with midA PMID:20406883
- napA: enables, IPI with pirA PMID:16581519
- ndrA: enables, IPI with mobB PMID:21134080; IPI with mobA PMID:21134080; IPI with empC PMID:21134080
- ndrC: enables, IPI with rasG PMID:24986648; IPI with rapA PMID:24986648; IPI with rasB PMID:24986648; IPI with rasC PMID:24986648
- ngap: enables, IPI with rasG PMID:29109256; IPI with rasC PMID:29109256
- nsfA: enables, IPI with snpA PMID:10727946; IPI with snpC PMID:10727946; IPI with syn7A PMID:10978342; IPI with syn7A PMID:12175335
- numA: enables, IPI with cbpD1 PMID:15325281
- nxnA: enables, IPI with CBP2 PMID:16762449; IPI with pefB PMID:16762449
- osbA: enables, IPI with dstC PMID:12220630
- p2xA: enables, IPI with cnrF PMID:24335649
- pakA: enables, IPI with rac1B PMID:10545500; IPI with rac1A PMID:12952073; IPI with rac1C PMID:15470506; IPI with racA PMID:15470506; 3 more
- pakB: enables, IPI with racF1 PMID:15509655; IPI with rac1B PMID:15509655; IPI with rac1C PMID:15509655; IPI with racA PMID:15509655; 4 more
- pakC: enables, IPI with rac1C PMID:15470506; IPI with racA PMID:15470506; IPI with racB PMID:15483055
- pcp (hypothetical protein): enables, IPI with vatM PMID:23938384
- pdiA: enables, IPI with pdsA PMID:230476
- pdsA: enables, IPI with pdiA PMID:230476
- pefA: enables, IPI with pefB PMID:11927596
- pefB: enables, IPI with nxnA PMID:16762449
- phg2: enables, IPI with rasG PMID:15194808; IPI with rasS PMID:15194808; IPI with UniProtKB:Q556N5 PMID:16987957; IPI with ptpC PMID:24587195
- phgA: enables, IPI with exoc6 PMID:22323285
- phr2AB: enables, IPI with DDB_G0282851 PMID:30133996
- piaA: enables, IPI with hspB PMID:16079174; IPI with fttB PMID:16079174; IPI with hspD PMID:16079174; IPI with lst8 PMID:16079174; 3 more
- pirA: enables, IPI with napA PMID:16581519; IPI with DDB_G0293920 PMID:33978708
- pkaC: enables, IPI with pkaR PMID:8373760
- pkaR: enables, IPI with pkaC PMID:8373760; IPI with regA PMID:9435289
- ppp4C: enables, IPI with smkA PMID:17353263; IPI with ppr2 PMID:17353263
- pppA: enables, IPI with UniProtKB:Q54XY4 PMID:20493808
- pppB: enables, IPI with dpiA PMID:17336445
- ppr2: enables, IPI with ppp4C PMID:17353263
- proA: enables, IPI with UniProtKB:Q557J6 PMID:20200225; IPI with dymA PMID:20200225; IPI with forF PMID:24331584
- proB: enables, IPI with forH PMID:15908944; IPI with UniProtKB:Q557J6 PMID:20200225; IPI with dymA PMID:20200225; IPI with forF PMID:24331584
- proC: enables, IPI with vasP PMID:17467078; IPI with forF PMID:24331584
- prp19: enables, IPI with DDB_G0269284 PMID:27997579
- psmA4: enables, IPI with DDB_G0272486 PMID:23915312
- psmD1: enables, IPI with tipD PMID:30269947
- psmD2: enables, IPI with tipD PMID:30269947
- pspB: enables, IPI with cotE PMID:10564654; IPI with cotE PMID:17416892; IPI with cotB PMID:8662961; IPI with cotC PMID:8662961
- ptpC (phosphotyrosine phosphatase ptp3): enables, IPI with dstC PMID:12220630; IPI with dstC PMID:18305004; IPI with phg2 PMID:24587195
- pyk3: enables, IPI with dstC PMID:25143406
- qkgA-1: enables, IPI with abpC PMID:21551065; IPI with rab1A (has input GTP) PMID:21551065
- qkgA-2: enables, IPI with abpC PMID:21551065; IPI with rab1A (has input GTP) PMID:21551065
- rab11A: enables, IPI with phgA PMID:18636095; IPI with p2xA PMID:24335649
- rab14: enables, IPI with phgA PMID:18636095
- rab1A: enables, IPI with UniProtKB:Q8SSS9 (has input GTP) PMID:21551065
- rab21: enables, IPI with ChLim PMID:15962002; IPI with limF PMID:15962002
- rab32A: enables, IPI with DDB_G0275795 PMID:35379834
- rab32D: enables, IPI with DDB_G0275795 PMID:35379834
- rab5A: enables, IPI with DDB_G0282575 PMID:35379834; IPI with DDB_G0288977 PMID:38263885
- rab5B: enables, IPI with DDB_G0282575 PMID:35379834
- rab7A: enables, IPI with tipC PMID:30709847; IPI with DDB_G0275795 PMID:35379834
- rab7B (Rab GTPase): enables, IPI with DDB_G0275889 PMID:39059394
- rab8A: enables, IPI with exoc6 PMID:22323285
- rabJ: enables, IPI with DDB_G0282575 PMID:35379834
- rac1A: enables, IPI with rgaA PMID:10825297; IPI with rgaA PMID:11447112; IPI with rdiA PMID:12163018; IPI with rdiA PMID:12198156; 13 more
- rac1B: enables, IPI with pakA PMID:10545500; IPI with rgaA PMID:10825297; IPI with rdiA PMID:12163018; IPI with rdiA PMID:12198156; 6 more
- rac1C: enables, IPI with rgaA PMID:10825297; IPI with rdiA PMID:12163018; IPI with rdiA PMID:12198156; IPI with pakA PMID:15470506; 4 more
- racA: enables, IPI with pakA PMID:15470506; IPI with pakC PMID:15470506; IPI with wasA PMID:16968699; IPI with gxcDD PMID:17584488; 2 more
- racB: enables, IPI with rdiA PMID:12163018; IPI with rdiA PMID:12198156; IPI with pakA PMID:15470506; IPI with pakC PMID:15470506; 8 more
- racC: enables, IPI with rdiA PMID:12163018; IPI with rdiA PMID:12198156; IPI with docD PMID:19037099; IPI with zizB PMID:22366457; 7 more
- racE: enables, IPI with rdiA PMID:12163018; IPI with rdiA PMID:12198156; IPI with gxcC PMID:23363311; IPI with gxcT PMID:24248334; 10 more
- racF1: enables, IPI with gxcT PMID:24248334
- racF2: enables, IPI with gapA PMID:21085675
- racG: enables, IPI with zizB PMID:22366457; IPI with gxcC PMID:23363311; IPI with DDB_G0269934 PMID:32531280
- racH: enables, IPI with gxcC PMID:23363311; IPI with DDB_G0269934 PMID:32531280
- racI: enables, IPI with gxcC PMID:23363311
- racL: enables, IPI with gxcC PMID:23363311
- rapA: enables, IPI with phg2 PMID:15194808; IPI with pikA PMID:20089846; IPI with pikB PMID:20089846; IPI with pikC PMID:20089846; 7 more
- rapgap1: enables, IPI with ctxA PMID:18039932
- rasB: enables, IPI with arkA PMID:14597204; IPI with mhkA PMID:18504297; IPI with gefQ PMID:18504297; IPI with ndrC PMID:24986648; 3 more
- rasC: enables, IPI with ndrC PMID:24986648; IPI with psrA PMID:26424797; IPI with gflB PMID:27009206; IPI with tor PMID:27172998; 2 more
- rasD: enables, IPI with pikA PMID:12062104; IPI with pikB PMID:12062104; IPI with gnrA PMID:16735078; IPI with psrA PMID:26424797; 2 more
- rasG: enables, IPI with ripA PMID:10473630; IPI with phg2 PMID:15194808; IPI with pikA PMID:20089846; IPI with pikB PMID:20089846; 11 more
- rasS: enables, IPI with phg2 PMID:15194808
- rdiA: enables, IPI with rac1A PMID:12163018; IPI with rac1B PMID:12163018; IPI with rac1C PMID:12163018; IPI with racB PMID:12163018; 8 more
- regA: enables, IPI with erkB PMID:31730032; IPI with pkaR PMID:9435289
- repE: enables, IPI with DDB_G0277075 PMID:21193547
- rgaA: enables, IPI with rac1A PMID:10825297; IPI with rac1B PMID:10825297; IPI with rac1C PMID:10825297; IPI with rac1A PMID:11447112; 6 more
- rhgA: enables, IPI with ap1g1 PMID:16478785
- rnrA: enables, IPI with dictyBase:DDB0001984 PMID:15653432
- rpkA: enables, IPI with vatA PMID:22073313; IPI with vatM PMID:22073313
- rpl19: enables, IPI with calA PMID:8735922
- rplP0: enables, IPI with dictyBase:DDB0001984 PMID:15653432
- rps15: enables, IPI with dictyBase:DDB0001984 PMID:15653432
- rps3: enables, IPI with dictyBase:DDB0001984 PMID:15653432
- sadA: enables, IPI with ctxA PMID:21441344
- sbds: enables, IPI with eftud1 PMID:21803848
- scrA: enables, IPI with hspc300 PMID:17314411; IPI with abiA PMID:17314411; IPI with abiA PMID:18261908; IPI with DDB_G0293920 PMID:33978708
- secG (Arf guanyl-nucleotide exchange factor): enables, IPI with UniProtKB:C0HLF1 PMID:24867644
- set1: enables, IPI with wdr5 PMID:20188556; IPI with DDB_G0278945 PMID:20188556; IPI with DDB_G0271754 PMID:20188556; IPI with DDB_G0271014 PMID:20188556
- sevA (hypothetical protein): enables, IPI with zizB PMID:22366457
- sibA: enables, IPI with talA PMID:16699495
- sibB: enables, IPI with talA PMID:16699495
- sibC: enables, IPI with talA PMID:16699495
- sibD: enables, IPI with talA PMID:16699495
- sibE: enables, IPI with talA PMID:16699495
- sir2D: enables, IPI with mybB PMID:31016257
- smkA: enables, IPI with ppp4C PMID:17353263
- snfA: enables, IPI with atg1 PMID:31680241
- snpA: enables, IPI with nsfA PMID:10727946; IPI with syn7A PMID:12175335
- snpC: enables, IPI with nsfA PMID:10727946; IPI with syn7A PMID:12175335
- snwA: enables, IPI with cypE PMID:11690648
- sun1: enables, IPI with DDB_G0269284 PMID:27997579; IPI with DDB_G0287165 PMID:35298348
- svkA: enables, IPI with DDB_G0282851 PMID:25607232
- syn7A (syntaxin 7): enables, IPI with nsfA PMID:10978342; IPI with ancA PMID:12175335; IPI with snpA PMID:12175335; IPI with vamp7A PMID:12175335; 3 more
- syn8A: enables, IPI with syn7A PMID:12175335
- talA: enables, IPI with myoI PMID:15826949; IPI with sibE PMID:16699495; IPI with sibD PMID:16699495; IPI with sibC PMID:16699495; 7 more
- talB: enables, IPI with rapA PMID:26744136; IPI with corA PMID:32098122; IPI with DDB_G0277777 PMID:35186938
- tgrB1: enables, IPI with tgrC1 (part of cell-cell self recognition; part of socially cooperative development) PMID:23477311
- tgrC1: enables, IPI with tgrB1 (part of cell-cell self recognition; part of socially cooperative development) PMID:23477311
- tipC: enables, IPI with rab7A PMID:30709847
- tipD: enables, IPI with atg5 PMID:26246495; IPI with psmD2 PMID:30269947; IPI with psmD1 PMID:30269947
- tkt-1: enables, IPI with atg1 PMID:26246495
- tkt-2: enables, IPI with atg1 PMID:26246495
- tom1: enables, IPI with chcA PMID:19054384; IPI with DDB_G0287325 PMID:19054384; IPI with tsg101 PMID:19054384
- tor: enables, IPI with piaA PMID:16079174; IPI with rasC PMID:27172998; IPI with racE PMID:31263268
- tsg101: enables, IPI with tom1 PMID:19054384
- tstD: enables, IPI with DDB_G0278661, DDB_G0281871, DDB_G0284977, DDB_G0287679 PMID:24867644; IPI with secG PMID:24867644
- tubA: enables, IPI with dhcA PMID:15800059; IPI with zizB PMID:22366457; IPI with dhcA PMID:8816999
- tubB (beta tubulin): enables, IPI with zizB PMID:22366457
- tubC: enables, IPI with DDB_G0282851 PMID:29690637
- V4-7: enables, IPI with DDB_G0283855 PMID:28546289
- vacA: enables, IPI with vacB PMID:16750281
- vacB: enables, IPI with vacA PMID:16750281
- vamp7A: enables, IPI with syn7A PMID:12175335
- vamp7B: enables, IPI with clmA PMID:19692567
- vasP: enables, IPI with forH PMID:16675552; IPI with proC PMID:17467078; IPI with abiA PMID:28889942
- vatA: enables, IPI with cap PMID:16138906; IPI with rpkA PMID:22073313
- vatD-1: enables, IPI with cap PMID:16138906
- vatD-2: enables, IPI with cap PMID:16138906
- vatH: enables, IPI with cap PMID:16138906
- vatM: enables, IPI with rpkA PMID:22073313; IPI with pcp PMID:23938384
- vilB: enables, IPI with cbpA PMID:10896781
- vinA (vinculin A): enables, IPI with ctxA (occurs in basal cortex; part of epithelium-like organization) PMID:22902739; IPI with rgaA (occurs in basal cortex; part of epithelium-like organization) PMID:22902739; IPI with ctxB (occurs in basal cortex; part of epithelium-like organization) PMID:22902739
- vti1A: enables, IPI with clmA PMID:12175335
- wasA: enables, IPI with wipA PMID:16899512; IPI with racA PMID:16968699; IPI with racB PMID:16968699; IPI with rac1B PMID:23791739; 4 more
- wdr5: enables, IPI with set1 PMID:20188556
- wipA: enables, IPI with wasA PMID:16899512
- zizA: enables, IPI with elmoE PMID:22264729
- zizB: enables, IPI with arcA PMID:22366457; IPI with arcB PMID:22366457; IPI with sevA PMID:22366457; IPI with acpA PMID:22366457; 8 more

GO term: protein binding
Binding to a protein.
Identifier: GO:0005515
Synonyms: protein amino acid binding
Parent terms: is a binding
Child terms with annotated genes: SNARE binding (35); G-protein alpha-subunit binding (2); signaling receptor binding (10); calmodulin binding (22); profilin binding (13); beta-catenin binding (5); cytoskeletal protein binding (256); transcription factor binding (18); enzyme binding (212); protein domain specific binding (7); clathrin binding (9); cyclin binding (1); heat shock protein binding (28); translation initiation factor binding (9); G-protein beta-subunit binding (3); G-protein gamma-subunit binding (1); ubiquitin-like protein binding (25); copper-dependent protein binding (1); GTPase activating protein binding (2); co-receptor binding (3); histone binding (26); identical protein binding (49); phosphatidylinositol 3-kinase binding (4); transmembrane transporter binding (1); alpha-catenin binding (8); dynein light chain binding (1); dynein heavy chain binding (3); dynein intermediate chain binding (4); protein dimerization activity (57); calcium-dependent protein binding (6); cell adhesion molecule binding (2); protein kinase A binding (7); protein-folding chaperone binding (25); phosphoprotein binding (4); misfolded protein binding (4); dynein light intermediate chain binding (2); translation elongation factor binding (1); 14-3-3 protein binding (2); cullin family protein binding (14); modification-dependent protein binding (10)
